Organism: Homo sapiens
Source: SynGO expert annotations, shown on human orthologs

Genes annotated directly (4):
- PTPRN (protein tyrosine phosphatase receptor type N): (Intact tissue, Antibody, Electron Microscopy) PMID 8641276
- SLC18A2 (solute carrier family 18 member A2): (Intact tissue, Antibody, Electron Microscopy) PMID 7568015
- SYT4 (synaptotagmin 4): (Cultured neurons, Antibody, Confocal) PMID 19448629; (Intact tissue, Antibody, Electron Microscopy, Western blot, Biochemical fractionation, IP + WB/MSMS) PMID 19136969
- SYT5 (synaptotagmin 5): (Intact tissue, Antibody, Western blot, Biochemical fractionation) PMID 12006594

Synaptic term: integral component of neuronal dense core vesicle membrane
Identifier: GO:0099066
Parent terms: under neuronal dense core vesicle membrane
